negative regulation of type 2 immune response
Gallus gallus, Gene Ontology annotations

Any process that stops, prevents, or reduces the frequency, rate, or extent of a type 2 immune response.

Identifier: GO:0002829
Synonyms: down regulation of type 2 immune response; down-regulation of type 2 immune response; downregulation of type 2 immune response
Parent terms: is a regulation of type 2 immune response; is a negative regulation of immune response
Regulates: negatively regulates type 2 immune response
Child terms with annotated genes: negative regulation of T-helper 2 cell differentiation (2); negative regulation of T-helper 2 cell cytokine production (1)
Aspect: biological process
Evidence codes: IEA electronic annotation; ISS sequence or structural similarity

Genes annotated directly (2):
- ARG2 (arginase 2): involved in, IEA
- BCL6 (BCL6 transcription repressor): involved in, ISS PMID:10438949

Further genes annotated to more specific terms (3):
TBX21, ASCL2, ANXA1
